# ELL

Organism: Homo sapiens
Source: miEAA, NPInter mature

microRNAs (47):
hsa-miR-4273, hsa-miR-21-3p, hsa-miR-520b-3p, hsa-miR-30c-1-3p, hsa-miR-3128, hsa-miR-101-3p, hsa-miR-373-3p, hsa-miR-520e-3p, hsa-miR-302d-3p, hsa-miR-96-3p, hsa-miR-3133, hsa-miR-616-3p, hsa-miR-1271-5p, hsa-miR-33a-3p, hsa-miR-188-3p, hsa-miR-520c-3p, hsa-miR-374b-3p, hsa-miR-302c-3p, hsa-miR-1321, hsa-miR-548s, hsa-miR-194-5p, hsa-miR-30a-3p, hsa-miR-3121-3p, hsa-miR-186-3p, hsa-miR-3143,
hsa-miR-626, hsa-miR-148a-3p, hsa-miR-511-5p, hsa-miR-519e-3p, hsa-miR-182-3p, hsa-miR-526b-3p, hsa-miR-532-3p, hsa-miR-769-3p, hsa-miR-543, hsa-miR-650, hsa-miR-942-5p, hsa-miR-106b-3p, hsa-miR-93-3p, hsa-miR-1264, hsa-miR-515-3p, hsa-miR-30b-3p, hsa-miR-24-2-5p, hsa-miR-30d-3p, hsa-miR-30e-3p, hsa-miR-548t-5p, hsa-miR-2278, hsa-miR-578
